# NVT complex

Organism: Aspergillus nidulans FGSC A4
Source: Gene Ontology annotations
Aspect: cellular component
Evidence codes: IEA electronic annotation

A protein complex that is capable of contributing to protein localization by the NVT pathway. In fission yeast, the Nvt complex consists of Ape2, Lap2 and Nbr1.

Genes annotated directly (1):
- AN5812: part of, IEA

Identifier: GO:0061957
Parent terms: is a protein-containing complex
